Disease: primary ciliary dyskinesia 46
Species: Rattus norvegicus
Database: Alliance of Genome Resources disease annotations
Description: A primary ciliary dyskinesia characterized by recurrent sinus and respiratory infections, with reduced pulmonary function and uncoordinated beating of respiratory cilia that has material basis in homozygous mutation in the STK36 gene on chromosome 2q35. Situs abnormalities have not been reported.
Identifier: DOID:0070758
Synonyms: CILD46; STK36-related condition
Parent terms: is a autosomal recessive disease; is a primary ciliary dyskinesia
Evidence codes: IEA electronic annotation

Associated genes (1):
- Stk36 (serine/threonine kinase 36): implicated via orthology, IEA based on STK36 (Hsa)
